platelet-type bleeding disorder 17
Danio rerio, Alliance of Genome Resources disease annotations

A blood platelet disease characterized by autosomal dominant inheritance of increased bleeding tendency, gray platelets, thrombocytopenia, thrombasthenia, abnormal megakaryocytes, decreased or absent alpha-granules in platelets, and myelofibrosis that has material basis in heterozygous mutation in the GFI1B gene on chromosome 9q34.

Identifier: DOID:0111049
Synonyms: BDPLT17; GFI1B-RELATED CONDITION; hereditary thrombasthenia-thrombocytopenia
Parent terms: is a autosomal dominant disease; is a thrombocytopenia; is a blood platelet disease; is a Inherited Blood Coagulation Disease
Evidence codes: IEA electronic annotation

Associated genes (1):
- gfi1b (growth factor independent 1B transcriptional repressor): implicated via orthology, IEA based on GFI1B (Hsa)
